Organism: Homo sapiens
Source: Orphanet rare diseases and associated genes

Associated genes (1):
- GLE1 (GLE1 RNA export mediator): disease-causing germline mutation(s), PMID:18204449

Disease: Lethal congenital contracture syndrome type 1
Lethal congenital contracture syndrome type 1 is a rare, genetic arthrogryposis syndrome characterized by total fetal akinesia (detectable since the 13th week of gestation) accompanied by hydrops, micrognathia, pulmonary hypoplasia, pterygia and multiple joint contractures (usually flexion contractures in the elbows and extension in the knees), leading invariably to death before the 32nd week of gestation. Lack of anterior horn motoneurons, severe atrophy of the ventral spinal cord and severe skeletal muscle hypoplasia are characteristic neuropathological findings, with no evidence of other organ structural anomalies.
Identifier: ORPHA:1486
Parent terms: is a Syndromic respiratory or mediastinal malformation; is a Multiple congenital anomalies/dysmorphic syndrome without intellectual disability; is a Lethal congenital contracture syndrome; is a Genetic multiple congenital anomalies/dysmorphic syndrome without intellectual disability; is a Non-syndromic respiratory or mediastinal malformation; is a Thoracic malformation
